TRAF2 (Homo sapiens): relations recorded in curated interaction databases

TRAF2 interacts with AASDHPPT (IntAct/BioGRID/HPRD) [PMID 16189514, 25416956, 32296183]; ABLIM1 (IntAct/BioGRID/HPRD) [PMID 16189514]; ACLY (BioGRID) [PMID 35831314]; ACTG1 (IntAct/BioGRID) [PMID 14743216, 25241761, 30561431]; ACTN3 (BioGRID) [PMID 25416956]; ADAMTS4 (IntAct/BioGRID) [PMID 28514442, 33961781]; AFF4 (IntAct/BioGRID/HPRD) [PMID 16189514, 25416956]; AGR2 (IntAct/BioGRID) [PMID 32296183]; AHCY (BioGRID) [PMID 35831314]; AIMP2 (BioGRID) [PMID 19584093]; AKR1B15 (IntAct/BioGRID) [PMID 32296183]; ALPL (HPRD) [PMID 15208311]; AMOTL2 (IntAct/BioGRID) [PMID 25416956]; ANKRD11 (IntAct/BioGRID) [PMID 24722188, 32296183]; ANKRD36BP1 (IntAct/BioGRID) [PMID 16189514, 25416956]; AP2A1 (BioGRID) [PMID 35831314]; APEX1 (BioGRID) [PMID 17599408]; APEX2 (IntAct/BioGRID/HPRD) [PMID 16189514]; APIP (IntAct) [PMID 14743216]; APOO (BioGRID) [PMID 32877691]; APPL1 (IntAct/BioGRID/HPRD) [PMID 16189514, 25241761, 31515488]; AQP1 (IntAct/BioGRID) [PMID 25416956]; ARG1 (IntAct) [PMID 30561431]; ARHGEF6 (IntAct/BioGRID) [PMID 32296183]; ARNT2 (IntAct/BioGRID) [PMID 24722188].
TRAF2 interacts with ARSJ (BioGRID) [PMID 25416956]; ASCC1 (IntAct/BioGRID) [PMID 25416956, 32296183]; ATOSB (IntAct/BioGRID) [PMID 32296183]; ATXN1 (IntAct/BioGRID/HPRD) [PMID 16713569, 25416956, 32296183, 32814053]; ATXN3 (BioGRID) [PMID 30455355]; ATXN7 (IntAct/BioGRID) [PMID 21078624]; AXIN1 (IntAct/BioGRID) [PMID 26871637]; B2M (IntAct) [PMID 20064372]; BAG2 (IntAct) [PMID 14743216]; BAHD1 (IntAct/BioGRID/HPRD) [PMID 16189514, 32296183]; BANP (IntAct/BioGRID/HPRD) [PMID 16189514, 25416956, 26871637, 32296183]; BAZ2B (IntAct/BioGRID) [PMID 32296183]; BCL10 (IntAct/BioGRID/HPRD) [PMID 10753917, 11466612, 25416956, 25910212, 32296183, 33961781 and 1 more]; BCL6 (IntAct/BioGRID) [PMID 32296183]; BECN1 (BioGRID) [PMID 28521610, 32968279]; BEX2 (IntAct/BioGRID) [PMID 25416956, 32296183]; BEX3 (HPRD) [PMID 10514511]; BIRC2 (BIND/IntAct/BioGRID/HPRD) [PMID 8548810, 8643514, 8943045, 9384571, 10753917, 11181075 and 35 more]; BIRC3 (BIND/IntAct/BioGRID/HPRD) [PMID 8548810, 8643514, 9384571, 10753917, 11907583, 12571250 and 18 more]; BMAL1 (BioGRID) [PMID 29935055]; BOD1L2 (IntAct/BioGRID) [PMID 32296183]; BRAF (BioGRID) [PMID 29748372]; BRAP (BioGRID) [PMID 35831314]; BRCC3 (BioGRID) [PMID 35831314]; BRD1 (BioGRID) [PMID 31753913].
TRAF2 interacts with BYSL (IntAct/BioGRID) [PMID 30886144, 32296183]; C16orf92 (BioGRID) [PMID 33961781]; C1orf122 (IntAct/BioGRID) [PMID 30561431]; C22orf15 (IntAct/BioGRID) [PMID 32296183]; C2CD6 (IntAct/BioGRID) [PMID 32296183]; CAD (IntAct) [PMID 14743216]; CALCOCO2 (IntAct/BioGRID/HPRD) [PMID 16189514, 33545068]; CALM2 (IntAct) [PMID 14743216]; CAND1 (BioGRID) [PMID 35831314]; CAP1 (BioGRID) [PMID 35831314]; CAPN15 (IntAct/BioGRID) [PMID 32296183]; CASP1 (BioGRID) [PMID 22195745]; CASP12 (BioGRID) [PMID 11278723]; CASP2 (BioGRID) [PMID 29875129]; CASP3 (BioGRID) [PMID 30054040]; CASP7 (BioGRID) [PMID 33961781]; CASP8 (IntAct/BioGRID/HPRD) [PMID 12887920, 16227629, 17047155, 21282461, 22179575, 23142077 and 2 more]; CASP8AP2 (BioGRID/HPRD) [PMID 11340079]; CATSPER1 (IntAct/BioGRID) [PMID 25416956]; CAV1 (IntAct/BioGRID/HPRD) [PMID 11112773, 11805080, 32041822]; CBL (BioGRID) [PMID 28972304]; CBLB (BioGRID) [PMID 28972304]; CBX8 (IntAct/BioGRID) [PMID 25416956, 32296183]; CCDC187 (BioGRID) [PMID 32296183]; CCDC198 (IntAct/BioGRID) [PMID 25416956, 32296183].
TRAF2 interacts with CCDC33 (IntAct/BioGRID/HPRD) [PMID 16189514]; CCHCR1 (IntAct/BioGRID) [PMID 25416956, 29892012, 32296183]; CCNJL (IntAct/BioGRID) [PMID 25416956]; CD27 (IntAct/BioGRID/HPRD) [PMID 9582383, 9692890, 9794406, 26186194, 28514442, 33961781]; CD40 (BIND/IntAct/DIP/BioGRID/HPRD) [PMID 9020361, 9168896, 9718306, 9990007, 10206649, 10352240 and 24 more]; CD40LG (BioGRID) [PMID 23918987]; CD63 (IntAct) [PMID 21527913]; CD82 (IntAct/BioGRID) [PMID 30561431]; CDC20B (IntAct/BioGRID) [PMID 25416956, 32296183]; CDC37 (IntAct/BioGRID/HPRD) [PMID 14743216, 32296183, 35831314]; CDC40 (BioGRID) [PMID 10518213]; CDC42 (BioGRID) [PMID 24276241]; CDCA3 (IntAct/BioGRID/HPRD) [PMID 16189514, 25416956, 32296183]; CDK18 (IntAct/BioGRID) [PMID 32296183]; CDK9 (BioGRID/HPRD) [PMID 9827693]; CDKN1B (IntAct/BioGRID/HPRD) [PMID 16189514, 25241761, 25910212, 31515488]; CEP57L1 (IntAct/BioGRID) [PMID 25416956]; CEP85 (IntAct/BioGRID) [PMID 30561431]; CFAP57 (HPRD) [PMID 14743216]; CFLAR (BioGRID/HPRD) [PMID 9208847, 10837247, 32313199]; CFTR (IntAct) [PMID 31324722, 36012204]; CHCHD2 (IntAct/BioGRID) [PMID 32296183]; CHMP2B (IntAct/BioGRID/HPRD) [PMID 16189514]; CHUK (IntAct/BioGRID/HPRD) [PMID 9244310, 11359906, 19150425, 20449947, 23007157, 25241761]; CLCNKA (IntAct) [PMID 32296183].
TRAF2 interacts with CLEC11A (BioGRID) [PMID 26186194, 33961781]; CLTC (IntAct) [PMID 14743216]; COLGALT1 (BioGRID) [PMID 35831314]; COPS5 (BioGRID) [PMID 16936264]; CPVL (IntAct/BioGRID) [PMID 30561431]; CREB5 (IntAct/BioGRID) [PMID 25416956, 32296183]; CRY1 (IntAct/BioGRID/HPRD) [PMID 16189514]; CRY2 (IntAct/BioGRID) [PMID 32296183]; CRYBA2 (IntAct/BioGRID) [PMID 32296183]; CSNK1A1 (IntAct/BioGRID) [PMID 30561431]; CSNK2A2 (BioGRID) [PMID 35271311]; CTCF (IntAct/BioGRID) [PMID 32296183]; CUL1 (BioGRID) [PMID 32313199]; CUL3 (BioGRID) [PMID 35563538]; CUL5 (BioGRID) [PMID 35831314]; CWF19L2 (IntAct/BioGRID) [PMID 32296183]; CXCL1 (BioGRID) [PMID 33961781]; CXCL3 (BioGRID) [PMID 33961781]; CYB5R2 (IntAct/BioGRID) [PMID 25416956, 32296183]; CYLD (BIND/BioGRID/HPRD) [PMID 12917691, 23405219, 27591049, 28900035]; DAB2IP (BioGRID) [PMID 15310755, 17389591, 24912918]; DCUN1D1 (BioGRID) [PMID 35831314]; DDI1 (IntAct/BioGRID) [PMID 32296183]; DDX6 (IntAct/BioGRID) [PMID 32296183]; DENND5A (IntAct/BioGRID) [PMID 30561431].
TRAF2 interacts with DGCR6 (BioGRID) [PMID 24722188]; DHFR (IntAct/BioGRID) [PMID 30561431]; DHX58 (BioGRID) [PMID 29661858]; DIABLO (IntAct/BioGRID/HPRD) [PMID 12571250, 20562859, 21903422, 28514442, 33961781, 35941108]; DLGAP5 (IntAct/BioGRID/HPRD) [PMID 16189514]; DMTN (IntAct/BioGRID) [PMID 32296183]; DNAJA1 (IntAct) [PMID 14743216]; DNAJB2 (IntAct/BioGRID) [PMID 26186194, 28514442, 33961781]; DNASE2B (BioGRID) [PMID 26186194]; DNM1L (BioGRID) [PMID 32877691]; DPYSL2 (BioGRID) [PMID 35831314]; DTNB (IntAct/BioGRID/HPRD) [PMID 16189514, 25416956, 31515488, 32296183]; DUSP14 (BioGRID) [PMID 26521044, 29920217]; DVL2 (IntAct/BioGRID/HPRD) [PMID 16189514, 31515488]; DVL3 (IntAct/BioGRID) [PMID 32296183]; DYRK1A (IntAct/BioGRID) [PMID 30561431, 30773093, 34117217, 35914814]; EAF1 (IntAct/BioGRID) [PMID 32296183]; EBF2 (IntAct/BioGRID) [PMID 32296183]; EDA2R (IntAct/BioGRID) [PMID 26186194, 28514442, 33961781]; EDAR (HPRD) [PMID 11035039, 11882293]; EDARADD (IntAct/BioGRID/HPRD) [PMID 11882293, 25416956]; EEF1A2 (IntAct) [PMID 14743216]; EFEMP1 (IntAct/BioGRID) [PMID 25416956, 25910212, 26871637, 32296183]; EFHC1 (IntAct/BioGRID) [PMID 25910212, 32296183]; EGFR (IntAct/BioGRID) [PMID 18271526, 23972990, 24658140, 25402006, 31980649].
TRAF2 interacts with EHHADH (IntAct) [PMID 32296183]; EIF2AK2 (BioGRID) [PMID 15121867, 25715336]; EIF4G1 (BioGRID) [PMID 15743837]; EIF4G2 (IntAct/BioGRID) [PMID 30561431]; ELAVL1 (BioGRID) [PMID 23772036]; ELOA2 (IntAct/BioGRID/HPRD) [PMID 16189514, 31515488]; ENKD1 (IntAct/BioGRID/HPRD) [PMID 16189514, 25416956, 32296183]; EP300 (BioGRID) [PMID 21988832]; EP400 (IntAct/BioGRID) [PMID 32296183]; EPB41L4B (BioGRID) [PMID 33961781]; EPB41L5 (BioGRID) [PMID 33961781]; EPHA5 (IntAct/BioGRID) [PMID 30561431]; EPRS1 (BioGRID) [PMID 35831314]; EPS15 (IntAct/BioGRID) [PMID 19380743]; ERN1 (IntAct/BioGRID/HPRD) [PMID 10650002, 11278723, 12843613, 25225294, 25241761, 25797626]; ERO1A (BioGRID) [PMID 35831314]; ESR2 (BioGRID) [PMID 29509190]; ETV6 (BioGRID) [PMID 26871637]; EWSR1 (IntAct/BioGRID) [PMID 25416956]; EXOC3-AS1 (IntAct/BioGRID/HPRD) [PMID 16189514, 25416956]; FADD (BioGRID/HPRD) [PMID 12887920, 16227629, 23142077, 35831314]; FAM107A (IntAct/BioGRID/HPRD) [PMID 16189514, 31515488, 32296183]; FAM120B (IntAct/BioGRID) [PMID 16189514, 32296183]; FAM124B (IntAct/BioGRID) [PMID 32296183]; FAM133A (BioGRID) [PMID 33961781].
TRAF2 interacts with FAM161A (IntAct/BioGRID) [PMID 30886144, 32296183]; FAM161B (IntAct/BioGRID) [PMID 32296183]; FAM50B (IntAct/BioGRID) [PMID 32296183]; FAM90A1 (IntAct/BioGRID) [PMID 25416956, 32296183]; FAM9A (IntAct/BioGRID) [PMID 32296183]; FARS2 (IntAct/BioGRID) [PMID 32296183]; FATE1 (IntAct/BioGRID/HPRD) [PMID 16189514]; FBF1 (BioGRID) [PMID 16189514]; FBXO28 (IntAct/BioGRID/HPRD) [PMID 16189514, 28514442, 32296183, 33961781]; FBXO7 (IntAct/BioGRID) [PMID 22212761, 25029497, 28514442, 35831314]; FBXW7 (IntAct/BioGRID) [PMID 28514442, 33961781]; FDXACB1 (IntAct/BioGRID) [PMID 25416956, 32296183]; FLNA (IntAct/BioGRID/HPRD) [PMID 10617615, 25241761]; FLYWCH1 (IntAct/BioGRID) [PMID 32296183]; FNDC11 (IntAct/BioGRID) [PMID 21516116]; FNDC3B (IntAct/BioGRID) [PMID 25416956]; FOXN1 (IntAct/BioGRID) [PMID 32296183]; FREM2 (IntAct/BioGRID) [PMID 30561431]; FXR1 (IntAct/BioGRID) [PMID 21653829]; FXR2 (IntAct/BioGRID/HPRD) [PMID 16189514, 21653829]; FZD7 (IntAct/BioGRID) [PMID 30561431]; GABPB1 (IntAct/BioGRID) [PMID 21516116, 25416956, 32296183]; GAS2L2 (IntAct) [PMID 32296183]; GAS8 (IntAct/BioGRID) [PMID 32296183]; GCA (IntAct/BioGRID) [PMID 32296183].
TRAF2 interacts with GCKR (BioGRID) [PMID 12591926]; GEM (IntAct/BioGRID) [PMID 32296183]; GOLGA3 (IntAct/BioGRID) [PMID 20562859]; GORASP2 (IntAct/BioGRID/HPRD) [PMID 16189514, 25416956, 29892012, 32296183]; GPANK1 (IntAct/BioGRID) [PMID 32296183]; GPKOW (IntAct/BioGRID) [PMID 25416956, 31515488, 32296183]; GPR107 (IntAct/BioGRID) [PMID 28514442, 33961781]; GRIPAP1 (IntAct/BioGRID) [PMID 32296183]; GRK2 (BioGRID) [PMID 31986892]; GSE1 (IntAct/BioGRID) [PMID 32296183]; GSG1 (IntAct/BioGRID) [PMID 25416956]; GSK3B (IntAct/BioGRID) [PMID 20562859, 28514442, 33961781]; GSTP1 (IntAct/BioGRID/HPRD) [PMID 16636664, 24457959, 25241761]; GSTZ1 (IntAct/BioGRID) [PMID 32296183]; HARS1 (BioGRID) [PMID 35831314]; HBM (IntAct) [PMID 32296183]; HENMT1 (IntAct/BioGRID) [PMID 25416956]; HINFP (IntAct/BioGRID/HPRD) [PMID 16189514]; HIPK2 (BioGRID) [PMID 36030658]; HIVEP3 (BioGRID/HPRD) [PMID 11804591]; HNRNPH1 (BioGRID) [PMID 26760575, 35271311]; HOXA1 (IntAct/BioGRID) [PMID 27382069, 32296183]; HOXA7 (BioGRID) [PMID 33961781]; HOXB5 (IntAct/BioGRID) [PMID 32296183]; HSP90AA1 (IntAct/BioGRID/HPRD) [PMID 14743216, 35831314].
TRAF2 interacts with HSP90AB1 (IntAct/BioGRID/HPRD) [PMID 14743216, 25241761, 35831314]; HSPA12B (IntAct/BioGRID) [PMID 32296183]; HSPA1A (IntAct) [PMID 21527913]; HSPA1B (IntAct) [PMID 21527913]; HSPA1L (IntAct/BioGRID) [PMID 14743216, 25241761]; HSPA4 (IntAct) [PMID 14743216]; HSPA5 (IntAct) [PMID 14743216]; HSPA8 (IntAct) [PMID 14743216]; HSPA9 (IntAct) [PMID 14743216]; HSPB2 (BioGRID) [PMID 18950704]; HTRA2 (IntAct/BioGRID) [PMID 20562859, 31617661, 33229071, 33961781]; HTT (IntAct) [PMID 32814053]; IFIT3 (BioGRID) [PMID 21813773]; IGHG1 (IntAct) [PMID 30561431]; IKBKB (IntAct/BioGRID/HPRD) [PMID 11359906, 18198944, 18362886, 19150425, 20449947, 21782231 and 5 more]; IKBKE (IntAct/BioGRID) [PMID 14743216, 20449947, 23007157, 23453969, 25852190, 29125880 and 2 more]; IKBKG (BioGRID/HPRD) [PMID 10980203, 12867425, 18635759, 23007157, 28249776, 31502302]; IL15RA (BioGRID/HPRD) [PMID 11064452]; IMPDH2 (IntAct/BioGRID) [PMID 32296183]; INO80B (IntAct/BioGRID) [PMID 32296183]; IP6K2 (BioGRID) [PMID 17379600]; IP6K3 (IntAct/BioGRID) [PMID 32296183]; IPO11 (IntAct/BioGRID) [PMID 16189514]; IQUB (IntAct/BioGRID) [PMID 25416956]; IRF3 (IntAct/BioGRID) [PMID 21782231, 25636800].
TRAF2 interacts with IRF4 (IntAct/BioGRID/HPRD) [PMID 16189514]; IRF7 (IntAct) [PMID 19017798]; ISCA1 (IntAct/BioGRID) [PMID 28514442, 33961781]; ISG15 (BioGRID) [PMID 33024031]; ITGA6 (BioGRID) [PMID 35025009]; ITPK1 (IntAct/BioGRID/HPRD) [PMID 16189514]; ITPRIPL1 (IntAct/BioGRID) [PMID 32296183]; JUN (BioGRID) [PMID 12796506]; KANK2 (IntAct/BioGRID) [PMID 32296183]; KANSL1 (IntAct/BioGRID) [PMID 16189514, 31515488]; KIAA0408 (IntAct/BioGRID/HPRD) [PMID 16189514]; KIAA1217 (IntAct/BioGRID) [PMID 32296183]; KIAA1549 (BioGRID) [PMID 29748372]; KIF26B (BioGRID) [PMID 25416956]; KIFC3 (IntAct/BioGRID) [PMID 25416956, 32296183]; KLF3 (IntAct/BioGRID) [PMID 25416956, 31515488, 32296183]; KRT80 (IntAct/BioGRID) [PMID 30561431]; KRTAP13-2 (BioGRID) [PMID 33961781]; LARS1 (BioGRID) [PMID 35831314]; LATS1 (BioGRID) [PMID 35941108]; LENG1 (IntAct/BioGRID) [PMID 30886144, 32296183]; LILRA2 (HPRD) [PMID 12887920]; LINC02875 (IntAct/BioGRID) [PMID 25416956]; LMNTD2 (IntAct) [PMID 32296183]; LMO2 (IntAct) [PMID 30886144].
TRAF2 interacts with LNX1 (IntAct/BioGRID/HPRD) [PMID 16189514, 29892012, 32296183]; LNX2 (IntAct/BioGRID) [PMID 21516116]; LONRF1 (IntAct/BioGRID) [PMID 32296183]; LONRF3 (IntAct) [PMID 32296183]; LPIN3 (BioGRID) [PMID 33961781]; LRIT3 (BioGRID) [PMID 33961781]; LRRK2 (BioGRID) [PMID 20949042]; LRRN2 (IntAct/BioGRID) [PMID 28514442, 33961781]; LTBR (BIND/IntAct/BioGRID/HPRD) [PMID 9162022, 10799510, 12169272, 12571250, 14517219, 20348096 and 4 more]; LYG2 (IntAct/BioGRID) [PMID 28514442, 33961781]; LYSMD1 (IntAct/BioGRID) [PMID 32296183]; LZTS2 (IntAct/BioGRID/HPRD) [PMID 16189514]; MACROH2A1 (IntAct/BioGRID) [PMID 32296183]; MALT1 (BIND/BioGRID/HPRD) [PMID 15125833, 19234489]; MAP2K4 (HPRD) [PMID 18635759]; MAP3K1 (IntAct/BioGRID/HPRD) [PMID 10346818, 16636664, 18635759, 25241761, 25260751, 32041822]; MAP3K11 (BioGRID) [PMID 19586614, 19918265]; MAP3K14 (BIND/IntAct/DIP/BioGRID/HPRD) [PMID 9020361, 9275204, 9334169, 11278268, 15084608, 18997794 and 7 more]; MAP3K5 (IntAct/DIP/BioGRID/HPRD) [PMID 9774977, 10523862, 10688666, 15310755, 16636664, 17015619 and 7 more]; MAP3K7 (IntAct/BioGRID/HPRD) [PMID 12547194, 14633987, 14743216, 17384642, 18635759, 20038579 and 4 more]; MAP3K8 (BioGRID/HPRD) [PMID 11932422, 15670770]; MAP4K2 (BIND/BioGRID/HPRD) [PMID 9712898]; MAP4K5 (BioGRID/HPRD) [PMID 10477597]; MAPK8 (BioGRID/HPRD) [PMID 9692890, 15199146]; MAPK9 (IntAct/BioGRID/HPRD) [PMID 10490605, 25241761].
TRAF2 interacts with MAPRE1 (BioGRID) [PMID 24552808]; MAST2 (BioGRID/HPRD) [PMID 15308666]; MAVS (IntAct/BioGRID) [PMID 16153868, 21516116, 21782231, 21903422, 26221961, 27348524 and 12 more]; MBLAC1 (BioGRID) [PMID 32296183]; METTL13 (IntAct/BioGRID) [PMID 32296183]; MFAP1 (IntAct/BioGRID) [PMID 32296183]; MINDY3 (IntAct/BioGRID) [PMID 30561431]; MISP (IntAct/BioGRID) [PMID 32296183]; MKRN3 (IntAct/BioGRID) [PMID 32296183]; MLF1 (IntAct/BioGRID) [PMID 30561431]; MLKL (BioGRID) [PMID 25882049]; MORF4L1 (IntAct) [PMID 32296183]; MORN3 (IntAct/BioGRID) [PMID 25416956, 32296183]; MOS (IntAct/BioGRID) [PMID 32296183]; MOXD1 (IntAct/BioGRID) [PMID 30561431]; MPP3 (BioGRID) [PMID 25416956]; MSN (BioGRID) [PMID 35831314]; MSRB2 (IntAct/BioGRID) [PMID 32296183]; MTMR14 (BioGRID) [PMID 27432908]; MTOR (IntAct/BioGRID) [PMID 14743216, 25241761]; MUL1 (BioGRID) [PMID 24841215]; MVP (BioGRID) [PMID 24722188]; MYC (BioGRID) [PMID 29467282]; MYD88 (IntAct) [PMID 20676093]; MYH11 (IntAct/BioGRID) [PMID 30561431].
TRAF2 interacts with MYLK2 (IntAct) [PMID 14743216]; MYO10 (BioGRID) [PMID 36861887]; MYO15B (BioGRID) [PMID 32296183]; NAALAD2 (HPRD) [PMID 16189514]; NAB2 (IntAct/BioGRID) [PMID 32296183]; NAP1L1 (IntAct) [PMID 14743216]; NATD1 (IntAct/BioGRID) [PMID 25416956]; NCAPH2 (IntAct/BioGRID) [PMID 21516116]; NCS1 (IntAct/BioGRID) [PMID 30561431]; NEBL (IntAct/BioGRID) [PMID 25416956, 31515488, 32296183]; NECAP2 (IntAct/BioGRID/HPRD) [PMID 16189514]; NEDD9 (IntAct/BioGRID) [PMID 32296183]; NEK6 (IntAct/BioGRID) [PMID 32296183]; NFATC2IP (BioGRID) [PMID 11435475]; NFIL3 (IntAct/BioGRID) [PMID 25416956]; NFKBID (IntAct/BioGRID) [PMID 32296183]; NGFR (BioGRID/HPRD) [PMID 10514511]; NHSL2 (IntAct/BioGRID) [PMID 32296183]; NIF3L1 (IntAct/BioGRID) [PMID 16189514]; NMUR2 (IntAct/BioGRID) [PMID 25416956]; NOXA1 (IntAct/BioGRID) [PMID 32296183]; NPC2 (HPRD) [PMID 14743216]; NR2C2 (HPRD) [PMID 12547194]; NR2E3 (BIND) [PMID 10206649]; NR3C1 (BioGRID) [PMID 31182584].
TRAF2 interacts with NR4A1 (BioGRID) [PMID 28388439]; NRF1 (IntAct/BioGRID) [PMID 25416956, 32296183]; NRIP1 (IntAct/BioGRID/HPRD) [PMID 16189514]; NSMF (IntAct) [PMID 32296183]; NT5DC2 (IntAct) [PMID 14743216]; NTAQ1 (IntAct/BioGRID) [PMID 28514442, 33961781]; NUDCD1 (IntAct) [PMID 29021621]; NUDT16L1 (IntAct/BioGRID) [PMID 25416956, 32296183]; NUDT18 (IntAct/BioGRID/HPRD) [PMID 16189514]; NUDT3 (HPRD) [PMID 16189514]; NUP50 (BioGRID) [PMID 35831314]; OSTM1 (BioGRID) [PMID 33961781]; PACS2 (BioGRID) [PMID 24633224]; PAK2 (BioGRID) [PMID 35831314]; PALS1 (IntAct/BioGRID) [PMID 32296183]; PARP1 (IntAct) [PMID 14743216]; PATZ1 (IntAct) [PMID 32296183]; PCGF2 (IntAct/BioGRID) [PMID 32296183]; PCGF5 (IntAct/BioGRID) [PMID 25416956]; PCSK9 (BioGRID) [PMID 23085658]; PDIA5 (BioGRID) [PMID 33961781]; PDLIM7 (BioGRID) [PMID 21864338]; PDZD4 (IntAct/BioGRID) [PMID 32296183]; PEG3 (BioGRID/HPRD) [PMID 9500555]; PFKL (IntAct) [PMID 14743216].
TRAF2 interacts with PGBD1 (IntAct/BioGRID) [PMID 25416956, 25910212, 31515488]; PGRMC2 (HPRD) [PMID 16189514]; PIAS2 (IntAct/BioGRID) [PMID 22184250, 32296183]; PIBF1 (BioGRID) [PMID 32296183]; PIN1 (IntAct/BioGRID/HPRD) [PMID 16189514, 25416956, 32296183]; PKN1 (IntAct/BioGRID/HPRD) [PMID 14741690, 32296183]; PLEC (IntAct/BioGRID) [PMID 30561431]; PLEKHA4 (BioGRID) [PMID 31091453]; PLEKHB2 (IntAct/BioGRID) [PMID 30561431]; POLR3C (IntAct/BioGRID) [PMID 32296183]; POM121 (IntAct/BioGRID) [PMID 32296183]; POM121C (BioGRID) [PMID 32296183]; PPL (IntAct/BioGRID) [PMID 25416956, 32296183]; PPP1R18 (IntAct/BioGRID) [PMID 25416956]; PPP1R26 (IntAct) [PMID 32296183]; PPP2R5A (BioGRID) [PMID 30561431]; PPP4R1 (BioGRID) [PMID 25134449]; PRKAA1 (BioGRID) [PMID 36736316]; PRKAA2 (BioGRID) [PMID 36736316]; PRKAB2 (IntAct/BioGRID) [PMID 21516116, 24722188, 25416956, 32296183]; PRKAR1A (BioGRID) [PMID 35831314]; PRKN (BioGRID) [PMID 17314283, 22271254, 25963095, 29903906, 35256949, 35509820]; PRKRIP1 (IntAct/BioGRID) [PMID 25416956]; PRPF18 (IntAct/BioGRID) [PMID 32296183]; PSMA5 (BioGRID) [PMID 35831314].
TRAF2 interacts with PSMB1 (IntAct/BioGRID) [PMID 32296183]; PSMB3 (IntAct/BioGRID) [PMID 30561431]; PSMD9 (IntAct/BioGRID) [PMID 32296183]; PSME3IP1 (IntAct/BioGRID) [PMID 25416956]; PSMF1 (BioGRID/HPRD) [PMID 16189514]; PTBP2 (IntAct/BioGRID) [PMID 30561431]; PTK2 (BioGRID) [PMID 12748169, 17197095, 30373932]; PTPN2 (BIND/BioGRID) [PMID 15696169]; QARS1 (IntAct/BioGRID/HPRD) [PMID 16189514, 32296183, 35831314]; QRICH1 (IntAct/BioGRID) [PMID 32296183]; RAB3IP (IntAct/BioGRID) [PMID 28514442, 33961781]; RAB9A (IntAct/BioGRID) [PMID 30561431]; RABAC1 (IntAct) [PMID 16917502]; RABGEF1 (IntAct/BioGRID) [PMID 28514442, 33961781]; RACK1 (BioGRID) [PMID 26038599]; RAD23A (IntAct/BioGRID/HPRD) [PMID 16189514, 23357418, 25416956, 27534557, 31515488, 32296183]; RAD54L2 (IntAct/BioGRID) [PMID 32296183]; RALBP1 (IntAct/BioGRID/HPRD) [PMID 16227629, 25241761]; RANBP3 (BioGRID) [PMID 32296183]; RAPGEF4 (IntAct/BioGRID) [PMID 24722188]; RASSF5 (IntAct/BioGRID) [PMID 25416956]; RB1CC1 (BioGRID) [PMID 17015619]; RBCK1 (DIP/BioGRID) [PMID 23955153, 35831314]; RBM41 (IntAct/BioGRID) [PMID 25416956, 32296183]; RCOR3 (IntAct/BioGRID) [PMID 21516116, 25416956].
TRAF2 interacts with RFX3 (IntAct/BioGRID/HPRD) [PMID 16189514, 29892012, 32296183]; RGS14 (IntAct/BioGRID/HPRD) [PMID 16189514]; RHEB (IntAct/BioGRID) [PMID 20368287]; RHEBL1 (IntAct/BioGRID) [PMID 20368287]; RIBC2 (IntAct/BioGRID/HPRD) [PMID 16189514]; RIN1 (IntAct/BioGRID) [PMID 32296183]; RIPK1 (BIND/IntAct/DIP/BioGRID/HPRD) [PMID 8612133, 8702708, 9020361, 11181075, 11479302, 12887920 and 22 more]; RIPK2 (IntAct/BioGRID/HPRD) [PMID 9705938, 21903422, 32707033]; RIPK3 (BioGRID/HPRD) [PMID 10339433]; RIPPLY1 (IntAct/BioGRID) [PMID 25416956, 32296183]; RIPPLY3 (IntAct/BioGRID) [PMID 32296183]; RNASET2 (BioGRID) [PMID 24457966]; RNF146 (IntAct/BioGRID) [PMID 25416956, 32296183]; RNF2 (BioGRID) [PMID 24457600]; RNF20 (BioGRID) [PMID 35831314]; RNF31 (DIP/BioGRID) [PMID 23955153, 24726327, 27545878]; RNF4 (IntAct/BioGRID) [PMID 32296183]; RNF40 (BioGRID) [PMID 35831314]; RPL23 (IntAct) [PMID 14743216]; RPS27A (DIP) [PMID 20577214]; RPS3 (BioGRID) [PMID 23188828]; RPS6KA3 (BioGRID) [PMID 22685297]; RRAS2 (IntAct/BioGRID) [PMID 21988832]; RSPH14 (IntAct/BioGRID) [PMID 32296183]; RUVBL1 (IntAct) [PMID 14743216].
TRAF2 interacts with RUVBL2 (IntAct) [PMID 14743216]; RXRA (BioGRID) [PMID 25795708]; SAMD11 (IntAct/BioGRID) [PMID 32296183]; SARM1 (BioGRID) [PMID 23885119]; SAXO4 (IntAct/BioGRID) [PMID 32296183]; SCNM1 (IntAct/BioGRID) [PMID 30886144, 32296183]; SEC16A (BioGRID) [PMID 22792062]; SETD5 (IntAct/BioGRID/HPRD) [PMID 16189514]; SH2D3C (IntAct/BioGRID) [PMID 31980649]; SH2D4A (IntAct/BioGRID) [PMID 25416956]; SH3KBP1 (BioGRID) [PMID 15707590]; SHARPIN (DIP) [PMID 23955153]; SHC3 (IntAct/BioGRID) [PMID 32296183]; SIAH2 (BioGRID/HPRD) [PMID 12411493]; SIVA1 (BioGRID) [PMID 22343716]; SLC25A5 (IntAct) [PMID 14743216]; SLC4A3 (IntAct) [PMID 32296183]; SLC6A14 (HPRD) [PMID 16189514]; SLC7A11 (IntAct/BioGRID) [PMID 30561431]; SMG9 (IntAct/BioGRID) [PMID 25416956, 32296183]; SMURF2 (BioGRID/HPRD) [PMID 18671942]; SMYD2 (BioGRID) [PMID 34841684]; SNAI1 (IntAct/BioGRID) [PMID 32296183]; SNRNP25 (IntAct/BioGRID) [PMID 25416956]; SOX13 (IntAct/BioGRID) [PMID 32296183].
TRAF2 interacts with SOX3 (IntAct) [PMID 32296183]; SOX30 (IntAct/BioGRID/HPRD) [PMID 16189514]; SOX5 (IntAct/BioGRID) [PMID 32296183]; SOX9 (HPRD) [PMID 12136106]; SPATA2 (IntAct/BioGRID/HPRD) [PMID 16189514, 31515488]; SPECC1 (BioGRID) [PMID 22170762]; SPG21 (IntAct/BioGRID) [PMID 16189514, 25416956, 31515488, 32296183]; SPHK1 (BioGRID/HPRD) [PMID 11777919, 25716317, 28521610]; SPRY2 (IntAct/BioGRID/HPRD) [PMID 16189514]; SQSTM1 (BioGRID) [PMID 33545068]; SRSF1 (IntAct/BioGRID) [PMID 21822258]; STARD3 (HPRD) [PMID 16189514]; STAU1 (BioGRID) [PMID 30948266]; STAU2 (IntAct/BioGRID) [PMID 30561431]; STING1 (BioGRID) [PMID 27716849]; STUB1 (IntAct/BioGRID) [PMID 14743216, 21793045, 35831314]; SUMO1 (IntAct/BioGRID) [PMID 32296183]; SUMO1P1 (IntAct/BioGRID) [PMID 25416956]; SURF6 (BioGRID) [PMID 33961781]; SYNCRIP (HPRD) [PMID 16189514]; SYT17 (IntAct/BioGRID) [PMID 25416956, 32296183]; SYT6 (IntAct) [PMID 32296183]; TAB1 (IntAct/DIP/BioGRID/HPRD) [PMID 14743216, 35831314]; TAB2 (IntAct/BioGRID/HPRD) [PMID 10882101, 14633987, 17384642, 19150425, 22904686]; TAB3 (BioGRID/HPRD) [PMID 14633987, 19150425].
TRAF2 interacts with TAFA3 (IntAct/BioGRID) [PMID 28514442, 33961781]; TANK (IntAct/DIP/BioGRID/HPRD) [PMID 8710854, 10581243, 10759890, 12005438, 14743216, 20562859 and 7 more]; TAOK3 (IntAct/BioGRID/HPRD) [PMID 11278723]; TBK1 (IntAct/DIP/BioGRID/HPRD) [PMID 10581243, 10990461, 14743216, 20449947, 20562859, 21782231 and 12 more]; TBKBP1 (HPRD) [PMID 14743216]; TCAF1 (IntAct/BioGRID) [PMID 32296183]; TCAP (IntAct) [PMID 32296183]; TCEA2 (IntAct/BioGRID/HPRD) [PMID 16189514, 25416956, 32296183]; TCEANC (IntAct/BioGRID) [PMID 16189514, 32296183]; TCL1A (IntAct/BioGRID) [PMID 32296183]; TDP2 (BioGRID/HPRD) [PMID 10764746]; TEKT3 (IntAct/BioGRID) [PMID 25416956, 32296183]; TENM3 (IntAct/BioGRID) [PMID 30561431]; THAP7 (IntAct/BioGRID/HPRD) [PMID 16189514, 25416956, 31515488, 32296183]; THOP1 (BioGRID) [PMID 25416956]; TICAM1 (BioGRID) [PMID 14982987, 19795416, 20047764]; TIFA (IntAct/BioGRID/HPRD) [PMID 11798190, 16189514, 21516116, 25416956, 29581234, 32296183 and 2 more]; TIGD4 (IntAct/BioGRID) [PMID 32296183]; TIMM17B (HPRD) [PMID 16189514]; TLE5 (IntAct/BioGRID) [PMID 25416956]; TMC8 (BioGRID) [PMID 24586810]; TMEM102 (IntAct/BioGRID) [PMID 28514442, 33961781]; TMEM178B (IntAct/BioGRID) [PMID 30561431]; TMEM9B (IntAct/BioGRID) [PMID 28514442]; TNF (IntAct/DIP/BioGRID/HPRD) [PMID 12887920, 15485837, 16603398, 20005846, 21822306, 23955153 and 7 more].
TRAF2 interacts with TNFAIP3 (IntAct/BioGRID/HPRD) [PMID 8692885, 10544141, 24008839, 25416956, 30561431, 31515488 and 2 more]; TNFRSF10A (BioGRID) [PMID 23142077]; TNFRSF10B (BioGRID) [PMID 22585859, 23142077, 32313199]; TNFRSF11A (IntAct/BioGRID/HPRD) [PMID 9685412, 9774460, 9852070, 10025951, 10075662, 17544369 and 1 more]; TNFRSF12A (IntAct/BioGRID/HPRD) [PMID 11728344, 12529173, 12767899, 18606850, 20356846, 21525013 and 1 more]; TNFRSF13B (IntAct/BioGRID/HPRD) [PMID 10880535, 20184394, 20676093]; TNFRSF13C (BioGRID) [PMID 21041452]; TNFRSF14 (IntAct/DIP/BioGRID/HPRD) [PMID 9153189, 9162022, 10799510, 17353931, 19332782]; TNFRSF17 (BioGRID/HPRD) [PMID 10903733]; TNFRSF18 (BioGRID/HPRD) [PMID 10037686, 15944293]; TNFRSF19 (IntAct/HPRD) [PMID 10809768]; TNFRSF1A (IntAct/DIP/BioGRID/HPRD) [PMID 8565075, 8612133, 8943045, 11112773, 11821416, 12887920 and 23 more]; TNFRSF1B (BIND/IntAct/DIP/BioGRID/HPRD) [PMID 7544915, 7639698, 8069916, 8548810, 8702708, 8710854 and 8 more]; TNFRSF25 (BioGRID/HPRD) [PMID 8875942, 21421854]; TNFRSF4 (IntAct/BioGRID/HPRD) [PMID 9418902, 10518213, 15941918]; TNFRSF8 (BIND/IntAct/BioGRID/HPRD) [PMID 8662842, 8999898, 9104814, 9168896, 10518213, 10860854 and 3 more]; TNFRSF9 (BioGRID/HPRD) [PMID 9418902, 9464265, 9607925, 10518213, 15941918, 23690480 and 1 more]; TNFSF10 (BioGRID) [PMID 22585859]; TNFSF12 (IntAct/BioGRID) [PMID 23524849]; TNFSF14 (BioGRID/HPRD) [PMID 12571250]; TNFSF4 (HPRD) [PMID 9418902]; TNFSF9 (HPRD) [PMID 9607925]; TNIK (IntAct/DIP/BioGRID/HPRD) [PMID 10521462, 22904686]; TNIP1 (IntAct/BioGRID) [PMID 30561431]; TNIP2 (IntAct/BioGRID) [PMID 27609421, 30561431].
TRAF2 interacts with TRADD (BIND/IntAct/DIP/BioGRID/HPRD) [PMID 8565075, 8702708, 9020361, 10892748, 10911999, 11112773 and 14 more]; TRAF1 (BIND/IntAct/DIP/BioGRID/HPRD) [PMID 8069916, 8702708, 9500555, 9718306, 10544141, 11181075 and 14 more]; TRAF3 (IntAct/BioGRID/HPRD) [PMID 9718306, 12571250, 14743216, 15383523, 18997794, 21903422 and 3 more]; TRAF3IP2 (IntAct/BioGRID/HPRD) [PMID 15485634, 16189514, 21822258, 30892082]; TRAF4 (BioGRID) [PMID 23743189, 25738361]; TRAF5 (IntAct/BioGRID/HPRD) [PMID 9718306, 11882293, 21903422, 32296183]; TRAF6 (IntAct/BioGRID/HPRD) [PMID 9500555, 11882293, 16189514, 16260598, 21516116, 21782231 and 6 more]; TRAIP (BioGRID/HPRD) [PMID 9104814, 17544371, 25716317, 30127245]; TRIM14 (IntAct/BioGRID) [PMID 32296183]; TRIM25 (BioGRID) [PMID 32024699]; TRIM31 (IntAct/BioGRID/HPRD) [PMID 16189514]; TRIM32 (BioGRID) [PMID 32145086]; TRIM33 (BioGRID) [PMID 31753913]; TRIM37 (BioGRID/HPRD) [PMID 11279055, 30043491, 35310029, 35950370]; TRIM42 (IntAct/BioGRID) [PMID 25416956]; TRIM50 (IntAct/BioGRID) [PMID 32296183]; TRIM67 (BioGRID) [PMID 36215168]; TROAP (IntAct/BioGRID) [PMID 25416956, 30561431]; TRPC4AP (IntAct/BioGRID/HPRD) [PMID 14585990, 16876162]; TRPT1 (IntAct/BioGRID/HPRD) [PMID 16189514, 32296183]; TRUB1 (BioGRID) [PMID 33961781]; TSGA10IP (IntAct/BioGRID) [PMID 32296183]; TSHZ2 (IntAct/BioGRID) [PMID 32296183]; TSHZ3 (IntAct/BioGRID) [PMID 25416956]; TSSC4 (IntAct/BioGRID) [PMID 25416956].
TRAF2 interacts with TTC23 (IntAct/BioGRID) [PMID 32296183]; TUBA3C (IntAct) [PMID 14743216]; TUBA3D (IntAct) [PMID 14743216]; TUBB (IntAct/BioGRID) [PMID 14743216, 21620750]; TUBB4A (IntAct) [PMID 14743216]; TXN (IntAct/BioGRID) [PMID 32296183]; UBA1 (IntAct) [PMID 25260751]; UBA52 (DIP) [PMID 20577214]; UBB (IntAct/DIP) [PMID 14743216, 20577214]; UBC (IntAct/DIP/BioGRID) [PMID 15327770, 20577214, 22184250]; UBE2D1 (BioGRID) [PMID 20577214, 34117217]; UBE2D2 (BioGRID) [PMID 29643511, 34117217]; UBE2E1 (BioGRID) [PMID 35831314]; UBE2I (IntAct/BioGRID) [PMID 21795333, 32296183]; UBE2N (IntAct/BioGRID/HPRD) [PMID 11057907, 18635759, 20047764, 20577214, 22184250, 23007157 and 3 more]; UBE2O (BioGRID) [PMID 23381138]; UBE2V1 (IntAct/BioGRID) [PMID 11057907, 25260751]; UBE2V2 (BioGRID) [PMID 20047764]; UBE2Z (IntAct) [PMID 19690564]; UBQLN1 (IntAct) [PMID 22810586]; UBQLN2 (BioGRID) [PMID 33277362]; UBQLN4 (IntAct/BioGRID/HPRD) [PMID 16713569]; UBXN11 (IntAct/BioGRID) [PMID 16189514, 21516116, 25416956, 32296183]; UBXN2B (BioGRID) [PMID 26389662]; UEVLD (IntAct/BioGRID) [PMID 30561431].
TRAF2 interacts with ULK3 (IntAct/BioGRID) [PMID 30561431]; UMAD1 (IntAct/BioGRID) [PMID 30561431]; USF1 (IntAct/BioGRID) [PMID 25416956]; USP17L2 (BioGRID) [PMID 30038267]; USP2 (IntAct/BioGRID/HPRD) [PMID 16189514, 22179575, 22659130, 25416956, 32296183]; USP20 (BioGRID) [PMID 30354204]; USP25 (IntAct/BioGRID) [PMID 30561431]; USP31 (BioGRID) [PMID 16214042]; USP4 (BioGRID) [PMID 22029577]; USP48 (BioGRID) [PMID 28874458, 33903120, 36607699]; USP53 (IntAct/BioGRID/HPRD) [PMID 16189514]; USP54 (IntAct/BioGRID) [PMID 30561431]; USP7 (BioGRID/HPRD) [PMID 11279055, 31666375]; UTP14C (IntAct/BioGRID) [PMID 32296183]; UTP23 (IntAct/BioGRID) [PMID 32296183]; VAT1 (BioGRID) [PMID 35831314]; VDAC1 (IntAct) [PMID 21782231]; VEZF1 (IntAct/BioGRID) [PMID 32296183]; VPS37D (IntAct/BioGRID) [PMID 30561431]; VRK1 (BioGRID) [PMID 28927264]; VWA2 (IntAct/BioGRID) [PMID 25416956]; WASF1 (IntAct/BioGRID) [PMID 32296183]; WNT3A (IntAct/BioGRID) [PMID 26186194, 28514442, 33961781]; XAF1 (BioGRID) [PMID 27768232]; XIAP (BioGRID) [PMID 19815541].
TRAF2 interacts with YAP1 (BioGRID) [PMID 33961781]; YES1 (IntAct/BioGRID) [PMID 25416956, 32296183]; YJU2B (IntAct/BioGRID/HPRD) [PMID 16189514, 31515488]; YWHAZ (BioGRID) [PMID 35831314]; ZBTB16 (IntAct/BioGRID/HPRD) [PMID 16189514, 25241761, 32296183]; ZBTB24 (IntAct/BioGRID) [PMID 32296183]; ZBTB25 (IntAct/BioGRID/HPRD) [PMID 16189514, 25416956]; ZBTB43 (IntAct/BioGRID/HPRD) [PMID 16189514, 31515488]; ZBTB49 (IntAct/BioGRID) [PMID 25416956, 32296183]; ZC2HC1C (IntAct/BioGRID) [PMID 25416956, 32296183]; ZC3H15 (BioGRID) [PMID 23624947]; ZFAND6 (IntAct/BioGRID/HPRD) [PMID 16189514, 21810480, 28514442, 30561431, 33961781]; ZFP36 (BioGRID) [PMID 25056949]; ZKSCAN3 (IntAct/BioGRID) [PMID 32296183]; ZMAT2 (IntAct/BioGRID) [PMID 25416956, 32296183]; ZMYM5 (IntAct/BioGRID) [PMID 32296183]; ZMYND11 (IntAct/BioGRID) [PMID 19379743, 20138174]; ZNF205 (IntAct/BioGRID/HPRD) [PMID 16189514]; ZNF250 (IntAct/BioGRID) [PMID 32296183]; ZNF35 (IntAct/BioGRID) [PMID 32296183]; ZNF410 (IntAct/BioGRID) [PMID 25416956, 32296183]; ZNF417 (IntAct/BioGRID) [PMID 30886144, 32296183]; ZNF438 (IntAct/BioGRID) [PMID 32296183]; ZNF488 (IntAct/BioGRID) [PMID 25416956]; ZNF544 (IntAct/BioGRID) [PMID 25416956, 31515488].
TRAF2 interacts with ZNF572 (IntAct/BioGRID) [PMID 32296183]; ZNF574 (IntAct/BioGRID) [PMID 32296183]; ZNF587 (IntAct) [PMID 30886144]; ZNF646 (IntAct/BioGRID/HPRD) [PMID 16189514]; ZNF648 (IntAct/BioGRID) [PMID 32296183]; ZNF655 (IntAct/BioGRID) [PMID 25416956]; ZNF662 (IntAct/BioGRID) [PMID 25416956]; ZNF688 (BioGRID) [PMID 26871637]; ZNF774 (IntAct/BioGRID) [PMID 32296183]; ZNF785 (BioGRID) [PMID 26871637]; ZRANB1 (BioGRID) [PMID 33853758, 35944360]; ZSCAN23 (IntAct/BioGRID) [PMID 32296183]; ZSCAN32 (IntAct/BioGRID) [PMID 25416956]; ZSWIM3 (IntAct/BioGRID) [PMID 32296183]; ZZZ3 (IntAct/BioGRID) [PMID 32296183].
TRAF2 is in a complex with AZI2 (CORUM) [PMID 14743216]; BIRC2 (CORUM) [PMID 8943045, 15861135]; BIRC3 (CORUM) [PMID 20005846]; CDC37 (CORUM) [PMID 14743216]; CHUK (CORUM) [PMID 20005846]; FADD (CORUM) [PMID 12796506]; HSP90AA1 (CORUM) [PMID 14743216]; HSP90AB1 (CORUM) [PMID 14743216]; IKBKB (CORUM) [PMID 20005846]; IKBKG (CORUM) [PMID 20005846]; MALT1 (CORUM) [PMID 15125833]; MAP3K7 (CORUM) [PMID 20005846]; RBCK1 (CORUM) [PMID 20005846]; RIPK1 (CORUM) [PMID 8612133, 20005846]; RNF31 (CORUM) [PMID 20005846]; TAB1 (CORUM) [PMID 20005846]; TAB2 (CORUM) [PMID 20005846]; TANK (CORUM) [PMID 14743216]; TBK1 (CORUM) [PMID 14743216]; TBKBP1 (CORUM) [PMID 14743216]; TNF (CORUM) [PMID 8612133, 20005846]; TNFRSF1A (CORUM) [PMID 8612133, 8943045, 20005846]; TNIP1 (CORUM) [PMID 20005846]; TRADD (CORUM) [PMID 8612133, 8943045, 12796506, 16537970, 20005846]; TRAF3 (CORUM) [PMID 14743216].